# Nasu-Hakola disease

Organism: Mus musculus
Source: Alliance of Genome Resources disease annotations
Evidence codes: IEA electronic annotation; TAS traceable author statement

A syndrome that is characterized by progressive presenile dementia and recurrent bone fractures due to polycystic osseous lesions of the lower and upper extremities that has material basis in homozygous mutation in the TYRO protein tyrosine kinase binding protein (TYROBP) gene on chromosome 19q13 or homozygous mutation in the triggering receptor expressed on myeloid cells 2 (TREM2) gene on chromosome 6p21.

Associated genes (1):
- Tyrobp (TYRO protein tyrosine kinase binding protein): implicated, TAS (Tyrobp<tm1Ttk>) PMID:12569157; TAS (Tyrobp<tm1.1Viv>) PMID:15632019 | implicated via orthology, IEA based on TYROBP (Hsa)

Identifier: DOID:0090112
Synonyms: brain-bone-fat disease; NHD; PLO-SL; PLOSL; PLOSL1; polycystic lipomembranous osteodysplasia with sclerosing leukoencephalopathy
Parent terms: is a syndrome; is a subacute sclerosing panencephalitis; is a Polycystic Lipomembranous Osteodysplasia with Sclerosing Leukoencephaly
